Organism: Homo sapiens
Source: Harmonizome dataset DGIdb Drug Targets 2026
Set type: drug
Association: protein-drug associations by data aggregation and curation
Measurement: association by data aggregation

Genes (7):
DRD1, THPO, NFKB1, DRD2, HSD17B10, CYP1A2, CYP2D6

Gene set: DIHYDREXIDINE
Link: https://dgidb.org/results?searchType=drug&searchTerms=DIHYDREXIDINE
